# chromosome, subtelomeric region

Organism: Homo sapiens
Source: Gene Ontology annotations
Aspect: cellular component
Evidence codes: IDA direct assay

A region of the chromosome, adjacent to the telomere (on the centromeric side) that contains repetitive DNA and sometimes genes. This region is usually heterochromatin.

Genes annotated directly (2):
- ATRX (ATRX chromatin remodeler): located in, IDA PMID:26055325
- SIRT6 (sirtuin 6): located in, IDA PMID:18337721

Identifier: GO:0099115
Synonyms: subtelomere
Parent terms: is a chromosome, telomeric region
